# ribosomal large subunit binding

Organism: Nakaseomyces glabratus CBS 138
Source: Gene Ontology annotations
Aspect: molecular function
Evidence codes: IEA electronic annotation

Binding to a large ribosomal subunit.

Genes annotated directly (1):
- CAGL0M03751g: enables, IEA

Identifier: GO:0043023
Parent terms: is a ribosome binding
